WP495 Glucocorticoid & Mineralcorticoid Metabolism
Mus musculus, miEAA, miRWalk Pathways mature

microRNAs (1):
mmu-miR-26a-5p
